# Acute myeloid leukaemia refractory

Organism: Homo sapiens
Source: DisGeNET, all sources
Class: Neoplastic Process

Score 0.1 to 0.3 (2):
CSF3, FLT3

Score below 0.1, mostly text-mined (56):
- IDH1 (isocitrate dehydrogenase (NADP(+)) 1)
- CD33 (CD33 molecule)
- MDM2 (MDM2 proto-oncogene)
- XIAP (X-linked inhibitor of apoptosis)
- BCL2 (BCL2 apoptosis regulator)
- IDH2 (isocitrate dehydrogenase (NADP(+)) 2)
- ARR3 (arrestin 3)
- CASR (calcium sensing receptor)
- CPOX (coproporphyrinogen oxidase)
- CXADR (CXADR cell adhesion molecule)
- ABCB1 (ATP binding cassette subfamily B member 1)
- PRKAR1A (protein kinase cAMP-dependent type I regulatory subunit alpha)
- SPG7 (SPG7 matrix AAA peptidase subunit, paraplegin)
- NR1I3 (nuclear receptor subfamily 1 group I member 3)
- TRIM13 (tripartite motif containing 13)
- EBP (EBP cholestenol delta-isomerase)
- MTF2 (metal response element binding transcription factor 2)
- TBC1D9 (TBC1 domain family member 9)
- TBX22 (T-box transcription factor 22)
- CCL28 (C-C motif chemokine ligand 28)
- CXADRP1 (CXADR pseudogene 1)
- AKT1 (AKT serine/threonine kinase 1)
- BCL2L1 (BCL2 like 1)
- CD34 (CD34 molecule)
- CD47 (CD47 molecule)
- CDK9 (cyclin dependent kinase 9)
- CHEK1 (checkpoint kinase 1)
- CSF2 (colony stimulating factor 2)
- DCK (deoxycytidine kinase)
- DYRK1A (dual specificity tyrosine phosphorylation regulated kinase 1A)
- FLT4 (fms related receptor tyrosine kinase 4)
- MTOR (mechanistic target of rapamycin kinase)
- IDUA (alpha-L-iduronidase)
- IL2 (interleukin 2)
- KRAS (KRas proto-oncogene, GTPase)
- CXCL9 (C-X-C motif chemokine ligand 9)
- MT1E (metallothionein 1E)
- NEDD8 (NEDD8 ubiquitin like modifier)
- NFKB1 (nuclear factor kappa B subunit 1)
- NRAS (NRAS proto-oncogene, GTPase)
- PDGFRA (platelet derived growth factor receptor alpha)
- PIK3CA (phosphatidylinositol-4,5-bisphosphate 3-kinase catalytic subunit alpha)
- POLR2A (RNA polymerase II subunit A)
- MAP2K7 (mitogen-activated protein kinase kinase 7)
- PTEN (phosphatase and tensin homolog)
- PTPN11 (protein tyrosine phosphatase non-receptor type 11)
- TP53 (tumor protein p53)
- BCL10 (BCL10 immune signaling adaptor)
- ABCG2 (ATP binding cassette subfamily G member 2 (JR blood group))
- CARTPT (CART prepropeptide)
- WT1-AS (WT1 antisense RNA)
- CMPK1 (cytidine/uridine monophosphate kinase 1)
- ASRGL1 (asparaginase and isoaspartyl peptidase 1)
- MIR134 (microRNA 134)
- PSC (Cholangitis, primary sclerosing)
- RN7SL263P (RNA, 7SL, cytoplasmic 263, pseudogene)

UMLS: C4528668
